Disease: Meningothelial meningioma
Species: Homo sapiens
Database: DisGeNET, curated associations
UMLS: C0334605
Class: Neoplastic Process

Associated genes (12):
- AKT1 (AKT serine/threonine kinase 1): score 0.31; CTD; 1 papers
- ALAD (aminolevulinate dehydratase): score 0.30; CTD; 1 papers
- CST3 (cystatin C): score 0.30; CTD; 1 papers
- CSTB (cystatin B): score 0.30; CTD; 1 papers
- CTSL (cathepsin L): score 0.30; CTD; 1 papers
- HES1 (hes family bHLH transcription factor 1): score 0.30; CTD; 1 papers
- NF2 (NF2, moesin-ezrin-radixin like (MERLIN) tumor suppressor): score 0.30; CTD; 1 papers
- PGR (progesterone receptor): score 0.30; CTD; 3 papers
- PTEN (phosphatase and tensin homolog): score 0.30; CTD; 1 papers
- SMO (smoothened, frizzled class receptor): score 0.30; CTD; 1 papers
- MLLT10 (MLLT10 histone lysine methyltransferase DOT1L cofactor): score 0.30; CTD; 1 papers
- BAP1 (BRCA1 associated deubiquitinase 1): score 0.30; CTD; 1 papers
